# Palpitations

Organism: Homo sapiens
Source: Enrichr library PheWeb 2019
Set type: genes mapped to variants associated with a trait
Resource: http://pheweb.sph.umich.edu/

Genes (30):
AOC1, AP003062.1, ARHGEF10L, ARHGEF17, CA10, CACNA1A, CBLB, CNTLN, CSMD1, DLGAP5, FBXL18, FOCAD, FOXG1, IGFBP7, KCNH2, LINC02869, LRATD2, LYPLAL1, MCTP1, MIR3667HG, PPFIA4, RNLS, SLC30A10, SLF1, SNX13,
SUDS3, TINAG, TSPAN9, VSIG10L, ZBTB7C
